Organism: Homo sapiens
Source: Gene Ontology annotations
Aspect: molecular function
Evidence codes: IBA biological aspect of ancestor; IDA direct assay; IEA electronic annotation

Genes annotated directly (2):
- SIRT2 (sirtuin 2): enables, IDA PMID:16648462; IEA
- SIRT1 (sirtuin 1): enables, IDA PMID:15469825; IBA; IEA

GO term: histone H4K16 deacetylase activity, NAD-dependent
Catalysis of the reaction: histone H4 N6-acetyl-L-lysine (position 16) + NAD+ + H2O = histone H4 L-lysine (position 16) + 2''-O-acetyl-ADP-D-ribose + nicotinamide. This reaction transfers an acetyl group attached to a lysine residue in H4K16 to NAD, producing nicotinamide.
Identifier: GO:0046970
Synonyms: NAD-dependent histone deacetylase activity (H4-K16 specific); NAD-dependent histone H4-K16 deacetylase activity; NAD-dependent histone H4K16 deacetylase activity
Parent terms: is a histone deacetylase activity, NAD-dependent; is a histone H4K deacetylase activity
